Organism: Mus musculus
Source: PTMsigDB
Category: kinase substrate sites curated by PhosphoSitePlus

Substrates and sites (5):
- Cblb (Cbl proto-oncogene b): S476; S480
- Neurog2 (neurogenin 2): S231; S234
- Ppara (peroxisome proliferator activated receptor alpha): S280
- Pxn (paxillin): S126
- Yaf2 (YY1 associated factor 2): S166

Kinase: GSK3A/Gsk3a
